# SIAH1

Organism: Homo sapiens
Source: Harmonizome dataset Pathway Commons Protein-Protein Interactions
Set type: interacting protein
Association: protein-protein associations from low-throughput or high-throughput protein-protein interaction data
Measurement: association by data aggregation

siah E3 ubiquitin protein ligase 1. This gene encodes a protein that is a member of the seven in absentia homolog (SIAH) family. The protein is an E3 ligase and is involved in ubiquitination and proteasome-mediated degradation of specific proteins. The activity of this ubiquitin ligase has been implicated in the development of certain forms of Parkinson's disease, the regulation of the cellular response to hypoxia and induction of apoptosis. Alternative splicing results in several additional transcript variants, some encoding different isoforms and others that have not been fully characterized. [provided by RefSeq, Jul 2008] (NCBI Entrez Gene Database, 6477)

Genes (93):
AFF1, AFF4, APC, ATM, ATN1, ATR, ATXN7, BAG1, CACYBP, COPS5, CTNNB1, DAB1, DCC, EEF1D, EIF3J, ELL2, FLT3, GAPDH, GRM5, HERPUD1, HIF1AN, HIPK1, HIPK2, HIPK3, HTT,
KHDRBS3, KIF22, KLF10, MAPRE3, MYD88, NHERF2, NPM1, NRF1, NUMB, NUMBL, OPRK1, OPRM1, PARD3, PEG10, PEG3, PHC2, PIAS1, PIAS2, PIAS3, PKD1, PLCE1, PML, POU2AF1, PPP1CC, PSMC5,
PSMC6, PUF60, RAPH1, RARA, RBBP8, RLIM, RNF2, RUNX1, SEPTIN4, SH3RF1, SKP1, SNCA, SNCAIP, STAT3, SYP, TBL1X, TERF2, TFDP1, TNK2, TP53BP2, TRIB3, TRIM8, TUBA1A, TUBA1B, TUBA3C,
TUBA4A, TUBA8, TXN, UBC, UBE2D1, UBE2D2, UBE2D3, UBE2D4, UBE2E2, UBE2E3, UBE2I, UBE2K, UBE2L6, UBE2N, UBE2V2, USP19, VAV1, XIAP

Link: http://www.ncbi.nlm.nih.gov/gene/6477
